# abnormal lateral nasal gland morphology

Organism: Mus musculus
Source: Mouse Genome Informatics, Mammalian Phenotype annotations of single-gene genotypes

any structural anomaly of the lateral nasal glands (the largest nasal secretory glands in rodents) which surround the maxillary sinus located in the lateral wall adjacent to each nasal passage and are characterized by cytologic features similar to those described for the major serous salivary glands; secretory contents of the LNG drain into the nasal vestibule; the LNG is a major site for the synthesis and secretion of odorant-binding proteins that serve as odorant carriers in nasal mucus; it also, synthesizes large amounts of immunoglobulin A, which is important for immune defense of the upper respiratory tract, and testosterone and salivary androgen-binding proteins, which are likely important in olfaction and reproductive behavior

Genes whose perturbation gives this phenotype (4):
- Fgfr2 (fibroblast growth factor receptor 2): Fgfr2<tm1.1Dsn>/Fgfr2<tm1.1Dsn> PMID:27590203
- Fgf10 (fibroblast growth factor 10): Fgf10<tm1Wss>/Fgf10<tm1Wss> PMID:27590203; Fgf10<tm1Wss>/Fgf10<+> PMID:27590203
- Eda (ectodysplasin-A): Eda<Ta>/Eda<Ta> PMID:27590203; Eda<Ta>/Y PMID:27590203
- Gnptab (N-acetylglucosamine-1-phosphate transferase, alpha and beta subunits): Gnptab<Gt(OST97730)Lex>/Gnptab<Gt(OST97730)Lex> PMID:17962477

Identifier: MP:0013582
Synonyms: abnormal glandula nasalis lateralis morphology; abnormal LNG morphology; abnormal Steno gland morphology; abnormal Steno's gland morphology
Parent terms: is a abnormal nasal gland morphology
